trachoma
Homo sapiens, Alliance of Genome Resources disease annotations

A commensal bacterial infectious disease that results in infection located in eye, has material basis in Chlamydia trachomatis (A, B, Ba and C serovars), which is transmitted by contact with eye discharge from the infected person and transmitted by congenital method. The infection causes eyelid to turn inward which makes eyelashes to scratch the cornea.

Identifier: DOID:11265
Synonyms: active stage trachoma; Egyptian ophthalmia; trachoma dubium; trachomas
Parent terms: is a commensal bacterial infectious disease; is a corneal disease; is a chlamydia; is a bacterial conjunctivitis
Evidence codes: IAGP association of genotype and phenotype; IEP expression pattern

Associated genes (6):
- TNF (tumor necrosis factor): implicated, IAGP PMID:17330135
- IL10 (interleukin 10): implicated, IAGP PMID:11023480; IAGP PMID:17947295; IAGP PMID:15789056 | marker, IEP PMID:18628987
- COL1A1 (collagen type I alpha 1 chain): marker, IEP PMID:20375326
- IL17A (interleukin 17A): marker, IEP PMID:21911461
- CXCL8 (C-X-C motif chemokine ligand 8): implicated, IAGP PMID:20015396
- HLA-B (major histocompatibility complex, class I, B): implicated, IAGP PMID:18824733

Shown not to apply (1):
- IL10 : not implicated, IAGP PMID:11023480
